Gene set: GO:0097525
Species: Homo sapiens
Database: Enrichr library Jensen COMPARTMENTS
Set type: proteins located in a subcellular compartment
Resource: http://compartments.jensenlab.org/

Genes (52):
PRPF18, SNRPC, ZMAT2, RBMX2, SNRPB, SNRNP70, LSM6, SNU13, CCDC97, LSM3, NAA38, SNRPE, LSM7, LUC7L, HTATSF1, PRPF3, SNRPD3, SF3B5, LUC7L2, SNRNP200, TXNL4B, SNRPF, SF3A1, PRPF8, PRPF6,
SNRPB2, SNRPN, LSM4, PRPF40A, SNRNP40, PRPF4, SNRPA, SNRPG, LSM5, LUC7L3, PRPF39, DDX23, PHF5A, PRPF40B, SART1, CD2BP2, LSM2, SF3B1, TXNL4A, SF3B2, SNRPA1, SNRPD2, PRPF31, PPIH, SF3A2,
SF3B6, SNRPD1
